# DTL (denticleless E3 ubiquitin protein ligase adapter) (part 2 of 4)

Organism: Homo sapiens
Source: GTRD 20.06
Method: at least one ChIP-seq meta-cluster of the factor in the promoter, -1000 to +100 bp from the transcription start site

Bound genes, continued:
EMILIN1, EML1, EML2, EML2-AS1, EML3, EML4, EMP1, EMP3, EMX2, EN1, ENAHP1, ENGASE, ENO2, ENO3, ENOSF1, ENPEP, ENPP2, ENPP6, ENPP7, ENSA, ENSAP1, ENSG00000103832, ENSG00000115239, ENSG00000119812, ENSG00000120709,
ENSG00000124593, ENSG00000125385, ENSG00000130201, ENSG00000130703, ENSG00000133808, ENSG00000146147, ENSG00000146521, ENSG00000149557, ENSG00000151067, ENSG00000152926, ENSG00000155070, ENSG00000157306, ENSG00000159216, ENSG00000159239, ENSG00000164053, ENSG00000166104, ENSG00000166984, ENSG00000169075, ENSG00000169084, ENSG00000170089, ENSG00000170688, ENSG00000170919, ENSG00000173867, ENSG00000174403, ENSG00000174495,
ENSG00000176752, ENSG00000176998, ENSG00000178082, ENSG00000179141, ENSG00000179420, ENSG00000179994, ENSG00000180019, ENSG00000181222, ENSG00000181355, ENSG00000182109, ENSG00000182621, ENSG00000182921, ENSG00000184188, ENSG00000184220, ENSG00000184523, ENSG00000185087, ENSG00000186369, ENSG00000186448, ENSG00000186854, ENSG00000187695, ENSG00000187812, ENSG00000196114, ENSG00000196295, ENSG00000197182, ENSG00000197445,
ENSG00000197943, ENSG00000198106, ENSG00000198580, ENSG00000198948, ENSG00000199640, ENSG00000199730, ENSG00000200131, ENSG00000200741, ENSG00000200867, ENSG00000203709, ENSG00000204011, ENSG00000204183, ENSG00000204188, ENSG00000204422, ENSG00000204434, ENSG00000204528, ENSG00000204818, ENSG00000205361, ENSG00000205716, ENSG00000205754, ENSG00000206417, ENSG00000211673, ENSG00000211674, ENSG00000211682, ENSG00000212555,
ENSG00000213016, ENSG00000213160, ENSG00000213237, ENSG00000213262, ENSG00000213443, ENSG00000213536, ENSG00000213620, ENSG00000213630, ENSG00000213711, ENSG00000213755, ENSG00000213839, ENSG00000213904, ENSG00000213946, ENSG00000213997, ENSG00000213999, ENSG00000214020, ENSG00000214210, ENSG00000214281, ENSG00000214425, ENSG00000214433, ENSG00000214581, ENSG00000214743, ENSG00000214759, ENSG00000214857, ENSG00000214886,
ENSG00000214900, ENSG00000215034, ENSG00000215156, ENSG00000215158, ENSG00000215184, ENSG00000215286, ENSG00000215367, ENSG00000215368, ENSG00000215369, ENSG00000215380, ENSG00000215440, ENSG00000215452, ENSG00000215478, ENSG00000215483, ENSG00000215838, ENSG00000216621, ENSG00000216624, ENSG00000216775, ENSG00000217241, ENSG00000217447, ENSG00000217495, ENSG00000217612, ENSG00000217718, ENSG00000217746, ENSG00000217897,
ENSG00000218018, ENSG00000218537, ENSG00000218676, ENSG00000218902, ENSG00000218980, ENSG00000219027, ENSG00000219149, ENSG00000219163, ENSG00000219284, ENSG00000219298, ENSG00000219487, ENSG00000220139, ENSG00000220204, ENSG00000220256, ENSG00000220347, ENSG00000220804, ENSG00000221961, ENSG00000222439, ENSG00000223313, ENSG00000223353, ENSG00000223402, ENSG00000223433, ENSG00000223457, ENSG00000223546, ENSG00000223575,
ENSG00000223628, ENSG00000223745, ENSG00000223774, ENSG00000223910, ENSG00000223948, ENSG00000224001, ENSG00000224078, ENSG00000224155, ENSG00000224192, ENSG00000224220, ENSG00000224222, ENSG00000224237, ENSG00000224291, ENSG00000224295, ENSG00000224312, ENSG00000224344, ENSG00000224441, ENSG00000224484, ENSG00000224570, ENSG00000224825, ENSG00000224869, ENSG00000224911, ENSG00000224963, ENSG00000225011, ENSG00000225053,
ENSG00000225063, ENSG00000225156, ENSG00000225226, ENSG00000225275, ENSG00000225328, ENSG00000225334, ENSG00000225387, ENSG00000225402, ENSG00000225413, ENSG00000225463, ENSG00000225513, ENSG00000225561, ENSG00000225613, ENSG00000225640, ENSG00000225678, ENSG00000225712, ENSG00000225742, ENSG00000225803, ENSG00000225813, ENSG00000225857, ENSG00000225914, ENSG00000225938, ENSG00000225940, ENSG00000226004, ENSG00000226038,
ENSG00000226193, ENSG00000226366, ENSG00000226427, ENSG00000226499, ENSG00000226520, ENSG00000226808, ENSG00000226822, ENSG00000226825, ENSG00000226862, ENSG00000226881, ENSG00000226999, ENSG00000227028, ENSG00000227036, ENSG00000227163, ENSG00000227198, ENSG00000227203, ENSG00000227304, ENSG00000227330, ENSG00000227370, ENSG00000227432, ENSG00000227436, ENSG00000227492, ENSG00000227495, ENSG00000227543, ENSG00000227722,
ENSG00000227742, ENSG00000227745, ENSG00000227753, ENSG00000227755, ENSG00000227758, ENSG00000227925, ENSG00000228043, ENSG00000228050, ENSG00000228076, ENSG00000228108, ENSG00000228141, ENSG00000228146, ENSG00000228174, ENSG00000228231, ENSG00000228252, ENSG00000228274, ENSG00000228275, ENSG00000228286, ENSG00000228292, ENSG00000228398, ENSG00000228420, ENSG00000228426, ENSG00000228430, ENSG00000228492, ENSG00000228522,
ENSG00000228590, ENSG00000228711, ENSG00000228750, ENSG00000228816, ENSG00000228817, ENSG00000228829, ENSG00000228903, ENSG00000228938, ENSG00000228957, ENSG00000228968, ENSG00000229017, ENSG00000229023, ENSG00000229046, ENSG00000229068, ENSG00000229140, ENSG00000229182, ENSG00000229401, ENSG00000229407, ENSG00000229421, ENSG00000229466, ENSG00000229468, ENSG00000229520, ENSG00000229594, ENSG00000229715, ENSG00000229766,
ENSG00000229911, ENSG00000229988, ENSG00000229999, ENSG00000230021, ENSG00000230026, ENSG00000230051, ENSG00000230182, ENSG00000230191, ENSG00000230201, ENSG00000230290, ENSG00000230385, ENSG00000230400, ENSG00000230501, ENSG00000230515, ENSG00000230525, ENSG00000230546, ENSG00000230558, ENSG00000230564, ENSG00000230565, ENSG00000230612, ENSG00000230703, ENSG00000230840, ENSG00000230845, ENSG00000230914, ENSG00000231082,
ENSG00000231086, ENSG00000231102, ENSG00000231232, ENSG00000231236, ENSG00000231292, ENSG00000231364, ENSG00000231366, ENSG00000231561, ENSG00000231585, ENSG00000231622, ENSG00000231653, ENSG00000231755, ENSG00000231827, ENSG00000231840, ENSG00000231933, ENSG00000232046, ENSG00000232080, ENSG00000232115, ENSG00000232118, ENSG00000232135, ENSG00000232142, ENSG00000232144, ENSG00000232161, ENSG00000232196, ENSG00000232228,
ENSG00000232354, ENSG00000232497, ENSG00000232528, ENSG00000232595, ENSG00000232624, ENSG00000232668, ENSG00000232690, ENSG00000232725, ENSG00000232743, ENSG00000232791, ENSG00000232824, ENSG00000232873, ENSG00000232874, ENSG00000232903, ENSG00000232916, ENSG00000232920, ENSG00000232958, ENSG00000233038, ENSG00000233098, ENSG00000233099, ENSG00000233183, ENSG00000233203, ENSG00000233333, ENSG00000233447, ENSG00000233491,
ENSG00000233639, ENSG00000233672, ENSG00000233695, ENSG00000233703, ENSG00000233713, ENSG00000233751, ENSG00000233820, ENSG00000233891, ENSG00000233937, ENSG00000234169, ENSG00000234177, ENSG00000234193, ENSG00000234200, ENSG00000234261, ENSG00000234311, ENSG00000234350, ENSG00000234353, ENSG00000234379, ENSG00000234446, ENSG00000234457, ENSG00000234562, ENSG00000234595, ENSG00000234721, ENSG00000234771, ENSG00000234819,
ENSG00000234999, ENSG00000235032, ENSG00000235035, ENSG00000235044, ENSG00000235050, ENSG00000235062, ENSG00000235069, ENSG00000235238, ENSG00000235262, ENSG00000235267, ENSG00000235280, ENSG00000235289, ENSG00000235333, ENSG00000235369, ENSG00000235410, ENSG00000235424, ENSG00000235432, ENSG00000235491, ENSG00000235525, ENSG00000235537, ENSG00000235563, ENSG00000235619, ENSG00000235790, ENSG00000235857, ENSG00000235943,
ENSG00000235988, ENSG00000236054, ENSG00000236099, ENSG00000236172, ENSG00000236200, ENSG00000236208, ENSG00000236505, ENSG00000236591, ENSG00000236686, ENSG00000236712, ENSG00000236762, ENSG00000236777, ENSG00000236790, ENSG00000236822, ENSG00000236911, ENSG00000236930, ENSG00000237042, ENSG00000237092, ENSG00000237118, ENSG00000237154, ENSG00000237200, ENSG00000237265, ENSG00000237276, ENSG00000237298, ENSG00000237352,
ENSG00000237510, ENSG00000237629, ENSG00000237674, ENSG00000237676, ENSG00000237864, ENSG00000237888, ENSG00000237926, ENSG00000237940, ENSG00000237945, ENSG00000237947, ENSG00000237982, ENSG00000238001, ENSG00000238042, ENSG00000238164, ENSG00000239203, ENSG00000239332, ENSG00000239395, ENSG00000239443, ENSG00000239510, ENSG00000239559, ENSG00000239696, ENSG00000239763, ENSG00000239792, ENSG00000239809, ENSG00000239828,
ENSG00000240036, ENSG00000240058, ENSG00000240103, ENSG00000240163, ENSG00000240219, ENSG00000240338, ENSG00000240419, ENSG00000240524, ENSG00000240695, ENSG00000241211, ENSG00000241334, ENSG00000241547, ENSG00000241690, ENSG00000241777, ENSG00000241788, ENSG00000242152, ENSG00000242242, ENSG00000242293, ENSG00000242324, ENSG00000242444, ENSG00000242507, ENSG00000242527, ENSG00000242573, ENSG00000242660, ENSG00000242686,
ENSG00000242759, ENSG00000242797, ENSG00000242849, ENSG00000242911, ENSG00000242992, ENSG00000243007, ENSG00000243016, ENSG00000243044, ENSG00000243295, ENSG00000243368, ENSG00000243498, ENSG00000243507, ENSG00000243514, ENSG00000243531, ENSG00000243705, ENSG00000243744, ENSG00000243766, ENSG00000243981, ENSG00000244060, ENSG00000244062, ENSG00000244245, ENSG00000244301, ENSG00000244331, ENSG00000244649, ENSG00000244717,
ENSG00000245059, ENSG00000245156, ENSG00000245322, ENSG00000245526, ENSG00000245694, ENSG00000245750, ENSG00000246100, ENSG00000246596, ENSG00000246889, ENSG00000248019, ENSG00000248121, ENSG00000248184, ENSG00000248216, ENSG00000248222, ENSG00000248227, ENSG00000248231, ENSG00000248245, ENSG00000248275, ENSG00000248278, ENSG00000248458, ENSG00000248511, ENSG00000248587, ENSG00000248652, ENSG00000248803, ENSG00000248821,
ENSG00000248846, ENSG00000248861, ENSG00000248930, ENSG00000249028, ENSG00000249031, ENSG00000249112, ENSG00000249183, ENSG00000249189, ENSG00000249206, ENSG00000249363, ENSG00000249365, ENSG00000249400, ENSG00000249410, ENSG00000249465, ENSG00000249516, ENSG00000249540, ENSG00000249623, ENSG00000249669, ENSG00000249738, ENSG00000249744, ENSG00000249745, ENSG00000249840, ENSG00000249887, ENSG00000249960, ENSG00000249973,
ENSG00000250103, ENSG00000250106, ENSG00000250114, ENSG00000250147, ENSG00000250174, ENSG00000250282, ENSG00000250315, ENSG00000250354, ENSG00000250411, ENSG00000250517, ENSG00000250603, ENSG00000250618, ENSG00000250619, ENSG00000250644, ENSG00000250645, ENSG00000250655, ENSG00000250666, ENSG00000250728, ENSG00000250770, ENSG00000250771, ENSG00000250869, ENSG00000250923, ENSG00000250968, ENSG00000251111, ENSG00000251148,
ENSG00000251391, ENSG00000251411, ENSG00000251450, ENSG00000251482, ENSG00000251489, ENSG00000251516, ENSG00000251529, ENSG00000251593, ENSG00000251627, ENSG00000251680, ENSG00000252011, ENSG00000252190, ENSG00000252409, ENSG00000252839, ENSG00000253013, ENSG00000253125, ENSG00000253126, ENSG00000253195, ENSG00000253196, ENSG00000253258, ENSG00000253290, ENSG00000253320, ENSG00000253338, ENSG00000253341, ENSG00000253348,
ENSG00000253355, ENSG00000253383, ENSG00000253421, ENSG00000253445, ENSG00000253465, ENSG00000253477, ENSG00000253535, ENSG00000253546, ENSG00000253552, ENSG00000253582, ENSG00000253603, ENSG00000253605, ENSG00000253615, ENSG00000253631, ENSG00000253669, ENSG00000253691, ENSG00000253698, ENSG00000253701, ENSG00000253798, ENSG00000253841, ENSG00000253874, ENSG00000253889, ENSG00000253894, ENSG00000253913, ENSG00000253940,
ENSG00000254027, ENSG00000254042, ENSG00000254054, ENSG00000254183, ENSG00000254185, ENSG00000254195, ENSG00000254225, ENSG00000254255, ENSG00000254305, ENSG00000254388, ENSG00000254427, ENSG00000254453, ENSG00000254610, ENSG00000254618, ENSG00000254687, ENSG00000254699, ENSG00000254765, ENSG00000254884, ENSG00000254887, ENSG00000254966, ENSG00000254979, ENSG00000255007, ENSG00000255054, ENSG00000255091, ENSG00000255093,
ENSG00000255113, ENSG00000255123, ENSG00000255136, ENSG00000255139, ENSG00000255182, ENSG00000255236, ENSG00000255254, ENSG00000255311, ENSG00000255313, ENSG00000255326, ENSG00000255401, ENSG00000255442, ENSG00000255508, ENSG00000255552, ENSG00000255639, ENSG00000255730, ENSG00000255885, ENSG00000255892, ENSG00000255919, ENSG00000255947, ENSG00000256081, ENSG00000256128, ENSG00000256211, ENSG00000256222, ENSG00000256280,
ENSG00000256343, ENSG00000256372, ENSG00000256417, ENSG00000256502, ENSG00000256514, ENSG00000256557, ENSG00000256618, ENSG00000256637, ENSG00000256650, ENSG00000256827, ENSG00000256843, ENSG00000256851, ENSG00000256892, ENSG00000256902, ENSG00000256927, ENSG00000256937, ENSG00000256943, ENSG00000256971, ENSG00000256984, ENSG00000257037, ENSG00000257048, ENSG00000257119, ENSG00000257137, ENSG00000257198, ENSG00000257254,
ENSG00000257342, ENSG00000257359, ENSG00000257384, ENSG00000257390, ENSG00000257477, ENSG00000257488, ENSG00000257649, ENSG00000257666, ENSG00000257905, ENSG00000257985, ENSG00000258010, ENSG00000258111, ENSG00000258256, ENSG00000258452, ENSG00000258466, ENSG00000258476, ENSG00000258519, ENSG00000258560, ENSG00000258645, ENSG00000258647, ENSG00000258679, ENSG00000258690, ENSG00000258764, ENSG00000258774, ENSG00000258960,
ENSG00000258973, ENSG00000259060, ENSG00000259080, ENSG00000259115, ENSG00000259160, ENSG00000259215, ENSG00000259238, ENSG00000259273, ENSG00000259308, ENSG00000259316, ENSG00000259349, ENSG00000259370, ENSG00000259404, ENSG00000259464, ENSG00000259589, ENSG00000259635, ENSG00000259641, ENSG00000259691, ENSG00000259707, ENSG00000259709, ENSG00000259720, ENSG00000259781, ENSG00000259832, ENSG00000259859, ENSG00000259867,
ENSG00000259897, ENSG00000260005, ENSG00000260109, ENSG00000260123, ENSG00000260184, ENSG00000260186, ENSG00000260338, ENSG00000260345, ENSG00000260420, ENSG00000260459, ENSG00000260565, ENSG00000260657, ENSG00000260687, ENSG00000260726, ENSG00000260812, ENSG00000260815, ENSG00000260874, ENSG00000261151, ENSG00000261303, ENSG00000261369, ENSG00000261416, ENSG00000261471, ENSG00000261472, ENSG00000261487, ENSG00000261606,
ENSG00000261608, ENSG00000261725, ENSG00000261761, ENSG00000262008, ENSG00000262031, ENSG00000262408, ENSG00000262434, ENSG00000262471, ENSG00000262481, ENSG00000262678, ENSG00000262703, ENSG00000262728, ENSG00000262995, ENSG00000263020, ENSG00000263154, ENSG00000263179, ENSG00000263293, ENSG00000263396, ENSG00000263505, ENSG00000263729, ENSG00000263963, ENSG00000264066, ENSG00000264116, ENSG00000264148, ENSG00000264174,
ENSG00000264296, ENSG00000264324, ENSG00000264388, ENSG00000264772, ENSG00000264970, ENSG00000265126, ENSG00000265179, ENSG00000265298, ENSG00000265313, ENSG00000265408, ENSG00000265916, ENSG00000266009, ENSG00000266050, ENSG00000266076, ENSG00000266101, ENSG00000266120, ENSG00000266155, ENSG00000266190, ENSG00000266236, ENSG00000266501, ENSG00000266522, ENSG00000266527, ENSG00000266535, ENSG00000266771, ENSG00000266953,
ENSG00000266973, ENSG00000266981, ENSG00000267082, ENSG00000267084, ENSG00000267113, ENSG00000267148, ENSG00000267174, ENSG00000267241, ENSG00000267261, ENSG00000267269, ENSG00000267280, ENSG00000267321, ENSG00000267360, ENSG00000267389, ENSG00000267396, ENSG00000267416, ENSG00000267452, ENSG00000267518, ENSG00000267624, ENSG00000267628, ENSG00000267630, ENSG00000267661, ENSG00000267662, ENSG00000267750, ENSG00000267767,
ENSG00000267779, ENSG00000267786, ENSG00000267881, ENSG00000267895, ENSG00000267952, ENSG00000267990, ENSG00000268149, ENSG00000268153, ENSG00000268193, ENSG00000268267, ENSG00000268279, ENSG00000268400, ENSG00000268518, ENSG00000268564, ENSG00000268754, ENSG00000268957, ENSG00000269130, ENSG00000269354, ENSG00000269388, ENSG00000269495, ENSG00000269516, ENSG00000269552, ENSG00000269590, ENSG00000269646, ENSG00000269667,
ENSG00000269741, ENSG00000269786, ENSG00000269787, ENSG00000270110, ENSG00000270218, ENSG00000270248, ENSG00000270275, ENSG00000270299, ENSG00000270321, ENSG00000270335, ENSG00000270382, ENSG00000270411, ENSG00000270427, ENSG00000270495, ENSG00000270506, ENSG00000270532, ENSG00000270627, ENSG00000270726, ENSG00000270729, ENSG00000270748, ENSG00000270762, ENSG00000270764, ENSG00000270767, ENSG00000270790, ENSG00000270798,
ENSG00000270807, ENSG00000270842, ENSG00000270866, ENSG00000270926, ENSG00000270996, ENSG00000271064, ENSG00000271086, ENSG00000271100, ENSG00000271134, ENSG00000271173, ENSG00000271195, ENSG00000271214, ENSG00000271215, ENSG00000271284, ENSG00000271355, ENSG00000271370, ENSG00000271377, ENSG00000271414, ENSG00000271429, ENSG00000271482, ENSG00000271486, ENSG00000271495, ENSG00000271511, ENSG00000271525, ENSG00000271697,
ENSG00000271810, ENSG00000271853, ENSG00000271855, ENSG00000272068, ENSG00000272104, ENSG00000272139, ENSG00000272180, ENSG00000272273, ENSG00000272298, ENSG00000272383, ENSG00000272442, ENSG00000272546, ENSG00000272617, ENSG00000272677, ENSG00000272694, ENSG00000272714, ENSG00000272724, ENSG00000272801, ENSG00000272834, ENSG00000272888, ENSG00000272989, ENSG00000272994, ENSG00000273025, ENSG00000273088, ENSG00000273154,
ENSG00000273257, ENSG00000273259, ENSG00000273433, ENSG00000273485, ENSG00000273677, ENSG00000273719, ENSG00000273750, ENSG00000273933, ENSG00000274259, ENSG00000274295, ENSG00000274299, ENSG00000274342, ENSG00000274397, ENSG00000274468, ENSG00000274594, ENSG00000274664, ENSG00000274748, ENSG00000274817, ENSG00000274977, ENSG00000274985, ENSG00000275029, ENSG00000275084, ENSG00000275130, ENSG00000275234, ENSG00000275307,
ENSG00000275437, ENSG00000275480, ENSG00000275675, ENSG00000275856, ENSG00000275944, ENSG00000275956, ENSG00000276109, ENSG00000276397, ENSG00000276427, ENSG00000276620, ENSG00000276690, ENSG00000276897, ENSG00000276965, ENSG00000277129, ENSG00000277311, ENSG00000277327, ENSG00000277413, ENSG00000277427, ENSG00000277460, ENSG00000277468, ENSG00000277479, ENSG00000277500, ENSG00000277542, ENSG00000277599, ENSG00000277611,
ENSG00000277705, ENSG00000277748, ENSG00000277764, ENSG00000277782, ENSG00000277809, ENSG00000277830, ENSG00000277994, ENSG00000278013, ENSG00000278020, ENSG00000278045, ENSG00000278050, ENSG00000278083, ENSG00000278144, ENSG00000278275, ENSG00000278428, ENSG00000278683, ENSG00000278708, ENSG00000278744, ENSG00000278745, ENSG00000278852, ENSG00000278860, ENSG00000278863, ENSG00000278864, ENSG00000278881, ENSG00000278938,
ENSG00000278941, ENSG00000278942, ENSG00000278954, ENSG00000279009, ENSG00000279010, ENSG00000279021, ENSG00000279029, ENSG00000279035, ENSG00000279059, ENSG00000279069, ENSG00000279082, ENSG00000279083, ENSG00000279087, ENSG00000279093, ENSG00000279095, ENSG00000279097, ENSG00000279113, ENSG00000279123, ENSG00000279142, ENSG00000279162, ENSG00000279164, ENSG00000279200, ENSG00000279233, ENSG00000279236, ENSG00000279269,
ENSG00000279275, ENSG00000279276, ENSG00000279311, ENSG00000279337, ENSG00000279347, ENSG00000279348, ENSG00000279382, ENSG00000279387, ENSG00000279391, ENSG00000279426, ENSG00000279429, ENSG00000279431, ENSG00000279433, ENSG00000279447, ENSG00000279490, ENSG00000279504, ENSG00000279517, ENSG00000279570, ENSG00000279604, ENSG00000279608, ENSG00000279617, ENSG00000279629, ENSG00000279637, ENSG00000279642, ENSG00000279648,
ENSG00000279676, ENSG00000279677, ENSG00000279699, ENSG00000279735, ENSG00000279746, ENSG00000279752, ENSG00000279756, ENSG00000279766, ENSG00000279803, ENSG00000279812, ENSG00000279814, ENSG00000279822, ENSG00000279829, ENSG00000279846, ENSG00000279861, ENSG00000279879, ENSG00000279889, ENSG00000279906, ENSG00000279942, ENSG00000279956, ENSG00000279986, ENSG00000279999, ENSG00000280016, ENSG00000280024, ENSG00000280028,
ENSG00000280042, ENSG00000280078, ENSG00000280132, ENSG00000280158, ENSG00000280177, ENSG00000280202, ENSG00000280222, ENSG00000280229, ENSG00000280233, ENSG00000280266, ENSG00000280268, ENSG00000280312, ENSG00000280338, ENSG00000280354, ENSG00000280356, ENSG00000280359, ENSG00000280363, ENSG00000280394, ENSG00000280416, ENSG00000280422, ENSG00000280431, ENSG00000280438, ENSG00000280544, ENSG00000280778, ENSG00000281182,
ENSG00000281325, ENSG00000281523, ENSG00000281676, ENSG00000281941, ENSG00000282024, ENSG00000282199, ENSG00000282827, ENSG00000282842, ENSG00000282889, ENSG00000282975, ENSG00000283005, ENSG00000283123, ENSG00000283142, ENSG00000283155, ENSG00000283162, ENSG00000283176, ENSG00000283197, ENSG00000283198, ENSG00000283229, ENSG00000283234, ENSG00000283251, ENSG00000283257, ENSG00000283382, ENSG00000283445, ENSG00000283485,
ENSG00000283511, ENSG00000283663, ENTPD1, ENTPD3-AS1, ENTPD6, ENTREP1, ENTREP2, ENTREP3, ENY2, EOLA1, EOLA1-DT, EOLA2-DT, EP400, EPAS1, EPB41L1, EPB41L2, EPB41L3, EPB41L4A, EPDR1, EPHA1, EPHA10, EPHA5-AS1, EPHB2, EPHB4, EPN1,
EPN2, EPN3, EPOR, EPPIN, EPPIN-WFDC6, EPPK1, EPS15, EPS15-AS1, EPS15L1, EPS8, EPS8L3, ERAL1, ERBB2, ERBB3, ERC2, ERC2-IT1, ERCC1, ERCC2, ERCC3, ERCC6, ERCC8, EREG, ERFL, ERGIC1, ERGIC3,
ERI3-IT1, ERICH5, ERMARD, ERN1, ERP27, ERRFI1, ERV3-1, ERVW-1, ESAM-AS1, ESPN, ESPNL, ESR2, ESRP1, ESRP2, ESRRA, ESYT1, ESYT3, ETNK1-DT, ETNK2, ETV5, EVA1A, EVA1CP5, EVI5L, EVL, EVX1-AS
